microRNA set: TUBGCP3
Species: Homo sapiens
Database: miEAA, miRTarBase mature

microRNAs (7):
- hsa-let-7b-5p
- hsa-miR-4699-3p
- hsa-miR-483-3p
- hsa-miR-18a-3p
- hsa-miR-215-5p
- hsa-miR-668-3p
- hsa-miR-192-5p
